Organism: Rattus norvegicus
Source: Gene Ontology annotations
Aspect: cellular component
Evidence codes: ISS sequence or structural similarity

Genes annotated directly (1):
- Dctn1 (dynactin subunit 1): located in, ISS

Further genes annotated to more specific terms (40):
Ctnna2, Pick1, Fabp2, Fabp1, Rims1, Sptbn5, Ppfia3, Phldb1, Rimbp2, Sapcd2, Stxbp1, Erc2, Iqsec2, Osbpl2, Rims2, Ctbp1, Gpsm2, Ctnnd1, Prkcz, Pclo, Hamp, Insc, Ctbp2, Ctnnb1, Tchp,
Gucy1b1, Myo5b, Arhgap19, Bsn, Nlrp5, Numa1, Clasp1, Clasp2, Phldb2, Khdc3, Rims3, Nr3c2, Gck, Erc1, Mark2

GO term: cell cortex region
The complete extent of cell cortex that underlies some some region of the plasma membrane.
Identifier: GO:0099738
Synonyms: perimembrane region
Parent terms: is a cell cortex; is a cytoplasmic region
Child terms with annotated genes: apical cortex (12); basal cortex (6); lateral cell cortex (2); presynaptic active zone cytoplasmic component (20); equatorial cell cortex (1)
